# GO0031821 g protein coupled serotonin receptor binding

Organism: Mus musculus
Source: miEAA, miRWalk GO mature

microRNAs (11):
mmu-miR-134-5p, mmu-miR-149-5p, mmu-miR-181a-5p, mmu-miR-19b-3p, mmu-miR-26a-5p, mmu-miR-30e-5p, mmu-miR-324-3p, mmu-miR-425-5p, mmu-miR-451a, mmu-miR-541-5p, mmu-miR-9-5p
